# T-lymphocyte

Organism: Sus scrofa
Source: TISSUES (Jensen lab), knowledge channel; confidence from 1 to 5
Aspect: BrendaTissueOBO

Any of several lymphocytes (as a helper T cell) that differentiate in the thymus, possess highly specific cell-surface antigen receptors, and include some that control the initiation or suppression of cell-mediated and humoral immunity (as by the regulation of T and B cell maturation and proliferation) and others that lyse antigen-bearing cells.

Genes annotated directly (1):
- IL2 (interleukin 2): confidence 4, UniProtKB-RC

Identifier: BTO:0000782
Parent terms: is a lymphocyte
